Organism: Homo sapiens
Source: DisGeNET, all sources
Class: Disease or Syndrome

Score 0.3 or more (2):
GNE, SQSTM1

Score 0.1 to 0.3 (1):
CLTA

Score below 0.1, mostly text-mined (129):
VCP, TNF, ACTB, ATP7A, DAG1, LEP, PRNP, RENBP, APP, CFTR, EGF, ESR1, IGF1, CXCL8, PRL, ACTA1, ACTN2, ADCYAP1R1, ADM, AGER, AGRP, AKT1, ANGPT1, BMP2, C5AR1,
CASP3, CASP9, CAT, CAV3, CD44, CDH5, KLF6, CRYAB, CYP2C19, CYP2D6, CYP11A1, CYP17A1, DCN, DECR1, DES, DUSP2, EDN1, EGFR, ESR2, FGF2, FGF13, FGFR4, FN1, FOLH1, GNRH1,
HCRT, HCRTR1, HNRNPA2B1, ICAM1, IGFBP2, IGFBP3, IL6, KIR2DL3, LIF, MAPT, MME, MMP2, MMP9, MUC5AC, MYD88, MYH6, NFKB1, NPY, ODC1, PAFAH1B1, SERPINE1, PAK1, PDGFRB, CFP, PIP,
POMC, PRKCA, PRKCB, PTEN, PTHLH, RAC1, MOK, PLAAT4, RPS6KB1, SCT, SFRP1, SHBG, SNAI1, SST, TAC1, TLR1, TLR4, TNNT1, TP53, TPM2, VDR, VIPR2, TRPV1, YWHAE, PSMG1,
APLN, AIP, MTA1, SLC16A4, SLC16A3, PTTG1, ADIPOQ, NCR1, CHST3, MYOT, DNAJB6, ACTR2, SIGMAR1, TLR6, NOD1, PRDX4, SCN11A, SIRT2, SF3B1, RIGI, BACE1, BACE2, SMOX, TET2, GRHL3,
ROBO3, PRRT2, ASXL1, MIR27A

Disease: NONAKA MYOPATHY
UMLS: C1853926
